Curated Gene Ontology annotations of one organism
Evidence codes: EXP inferred from experiment

cytoplasm (cellular component, GO:0005737)
- xsc (Sulfoacetaldehyde acetyltransferase): located in, EXP PMID:12358600

sulfoacetaldehyde acetyltransferase activity (molecular function, GO:0050487)
- xsc: enables, EXP PMID:12358600

Organism: Castellaniella defragrans
